Set: differentiation
Species: Homo sapiens
Database: Harmonizome dataset GeneRIF Biological Term Annotations
Set type: biological term
Association: gene-biological term associations from literature-supported statements describing functions of genes
Measurement: association by literature curation

Genes (2494):
LACTB, TRERF1, RUNX1T1, ITGB2, DUSP15, LILRA4, HSPG2, HOPX, MIR30A, IRF1, FOXP1, FOXA1, LZTFL1, ERBIN, EPOR, SEMA4A, AKT1S1, RAG2, KRT5, UCP2, RPS3A, TRAF3, ZNF300, CLU, MRTFA,
CAMTA1, CR2, P2RY1, SOST, LINGO1, P2RX5, YWHAQP4, PTF1A, CCR5, ORAI1, DISC1, MIRLET7C, DLL4, MUSK, SLC16A1, ELAVL2, MIR586, HAMP, EVX1, LHFPL6, CSF2RB, NME1, RPS6KA2, CFLAR, USF1,
MLLT11, IRS2, MIR194-1, MIR137, STAT6, BANP, PTPN11, CD27, GRP, THOC5, POMC, POU1F1, BAX, MEFV, NFATC2, CYLD, DEFB1, BRI3, HLA-B, KPNA2, ATOH1, TRPC6, SMAD3, OLR1, NRF1,
EPAS1, TIMM10, ACTA2, PANX3, TSC22D1, AQP5, CCNG2, ADIRF, CRP, CD69, GFRA1, NR3C1, PANX1, AKR1C1, PRKACA, ITGA5, PAPPA, NPC2, JUN, CLN3, IL17D, TYRO3, NCAM1, IL3, IL1B,
NUP214, FGF7, CASR, HPSE2, NFE2L2, FBXW7, NCOR1, CCL5, UCHL1, NCOA7, DLX4, PURA, MIR105-2, MAPK1, HAS2, NEU3, GMFB, TNFSF4, HMOX2, IKZF1, MIR18A, PTMA, RYR2, AOX1, EGFR,
SP110, FOXO4, PAX7, TNFRSF9, GABARAPL2, CGB3, CSK, MIR10A, NEFL, CAGE1, VHL, INPP5D, LPP, ZNHIT3, AGR3, CDK4, TNFRSF13B, PITX2, PIK3C2B, ULBP2, XBP1, FABP2, IRF2, CD40, FZD1,
MAP3K1, FOXM1, CEMP1, MIR17HG, COL14A1, HES5, TSLP, ADORA2A, PDZK1IP1, SRPK1, SPP1, ACKR3, NAE1, PDGFRB, HRH2, PRKCI, BTBD1, KRTDAP, PDPN, FBXW8, SMYD2, TNFSF11, RIPOR2, CTDSPL, FOS,
RAPSN, TENM4, NUMB, PDE7A, ROR2, NCOA2, FBLN1, MFN2, KMT2D, KRT17, TBXT, VEGFD, ACVR1B, CDK1, BUB1B, SETX, FHL1, CHRDL2, IRF6, LMNA, SOX10, ASB2, CYP26A1, PKD1, PTK6,
HEY2, CREB3L1, LYN, CXXC5, HBEGF, EDNRB, TBPL2, SLC39A2, ADAMTS4, P2RY2, TLX1, PTPRJ, CCR6, SHC3, PIK3CA, PDX1, HOXB4, RGS10, UCP1, CCN1, CASP9, SAR1B, NANOG, MIR135B, TERT,
WNT5A, PMP22, JAG2, BMPR1B, SPDEF, HDAC2, EPHB6, PRDM1, ISL2, ERBB2, AMOT, STK11, FN1, MIR26B, KLF2, CLCA2, SETDB1, OSCAR, CHRD, HUWE1, RDH10, TLX2, CD55, NEGR1, PRKD3,
LARP6, KDM1A, BIRC7, TREM2, ITPKB, SLCO5A1, RXRG, MIR483, LAPTM4B, KCNA3, MMP10, AXIN1, NES, DELEC1, SYNM, EPHA2, TCP10L, PARP1, IL6ST, TRIM28, CD28, XDH, RAB15, FMOD, NRIP1,
TRIM3, FSCN2, PRSS27, DEK, FSTL3, RAPGEF4, E2F7, CTSS, TXK, WAS, TGM5, ESRRA, FSCN1, KLF13, UBA1, SFRP4, MIR29B1, TFCP2, SPI1, OPRM1, MT1A, HMGA2, TRPM7, TIMP1, MIR206,
PRSS3, DAPK1, MIR124-3, MIR378A, PDE1B, ALOX12, MTA2, S100B, MET, WNT6, CDK6, NOD1, ANXA1, PIK3R1, LIPH, BMPR1A, MIXL1, STAT5A, MLLT10, KDM2A, SLC19A3, EIF2AK2, SIRPA, DTNA, KAT5,
GALNT3, ZFP42, BRAP, CASP3, ANP32B, PTHLH, ICOS, GREM1, MEPE, DKK3, HTR2A, UNC50, MSX1, GNLY, GSK3A, ATRX, HK3, RPTOR, TMPRSS15, MIR7-1, CDC6, LEF1, DEF6, AGTR1, BGN,
GNAI2, MPL, LORICRIN, PDCD1, NIN, CXCR2, LITAF, POTEE, ERCC1, SLC7A11, CELF1, POU4F2, DYNLL1, UBTD2, TERF2, DCSTAMP, DMBT1, LTBR, HSPA1B, DCST2, DOK1, CFTR, SLC2A4, ZAR1, PTGIR,
FOXJ2, ARG1, LOXL2, MIR23A, YBX3, NR2C2, VAV1, MAPT, LMO2, OVOL2, IL5RA, ATP1A1, TCF7L2, RAG1, MADCAM1, MNDA, TLR3, PRDX2, NACA, MEP1B, ATP2B4, SMAD7, H1-0, MMP7, PITHD1,
YAP1, PPARA, IL31RA, IER3IP1, LGALS9, LRG1, SEPTIN9, CDON, SH2D1A, MIR210, AURKA, COL1A1, IL21, NODAL, HHEX, NFKB2, E2F5, SCG2, UTF1, CTSB, DNMT3B, TLR4, RND3, CX3CR1, LIN28A,
NCR3, CLDN4, CD24, DNASE2, SMAD1, TRIB3, MVP, CYP1B1, PTGER1, DPP4, DUOX1, ATF1, CDH2, SELENON, BAG1, DHH, ATF2, APOBEC1, HSP90AA1, SF3B4, STRA6, NOC3L, PPP2R1A, PDE6B, TGFBI,
CD63, MICA, CREB1, CTH, INSL3, HMGA1, RELB, GOLM1, MIR9-2, NKX2-5, ABL1, PLD2, MIR7-2, FAT4, ADGRE2, LTB4R, IGFBP2, DISP3, WFDC21P, PTK2B, MIR17, H4C14, BLMH, KRT1, NBL1,
AMD1, HDAC6, C5AR1, CST6, RCHY1, MIR376A1, ESRRG, TFAP2E, STAT4, COL10A1, REL, RHOB, CDKN2A, PTH1R, FTMT, ID2, NFKB1, PRAM1, WTIP, MIR203A, ACHE, GDF11, A1CF, FES, MTHFR,
EZH2, NDE1, SLC5A5, COL2A1, NR4A2, FZD3, LPIN1, DIAPH3, CCDC12, NRP2, TFAP2C, PDGFRA, HSPA8, PLPP7, PRAME, TAP1, TERC, FGF21, KCNIP3, IFNG, CLC, CHRM3, OLIG2, PLAC8, LAT2,
POU2F3, MYBL2, DYSF, KRT6A, PIP, NPPA, WNT1, TOP2B, IGF2BP3, GNAI1, FCGR1A, VCAN, MTCH2, FHIT, CSPG4, POU2AF1, IL22, ATXN7, EMD, MIR26A2, MIR152, SPINT1, NAIP, RAB27A, IL13,
RNF31, AQP2, FOSL1, MPPED2, TRPV6, TUBB, ROBO4, FHL2, MIR375, ATP2A3, INSR, SORBS1, CHGA, AHSG, RPS14, MCM2, PIN1, OTX1, MAP3K2, NCK1, MIR221, MIR1-1, PIK3CD, GDNF, EPCAM,
TGM2, ANGPT2, TSPAN1, SPIB, AMH, IL2RA, MIR29A, PEBP1, CSF1R, CALM3, PARP2, TINF2, TNFAIP6, TCF4, IFNA1, UCMA, STOML3, NUTM1, PLAC1, ETV1, ATP2A2, LCK, FZD5, PLG, HIF1A,
PDGFA, MMP11, SIK1, ERMAP, KLF1, HEY1, CAMK2A, NOS2, TLR5, APLN, MIR125B1, REG3A, IL12B, HDAC4, CSRP3, SRA1, PUM2, DIO2, B4GALNT3, LHX6, RPS6KB2, IGFBP5, SH3BP2, SOCS7, RAE1,
MIR548D1, KDM6A, QKI, FCGRT, STRN, LPAR3, VENTX, NME5, PSORS4, PFN1, LRP6, PTP4A3, PDLIM2, TH, RGS12, DEFA3, TIRAP, BMX, BCL11B, FABP7, TLE3, LMX1B, MAP2K5, MAP1B, PLCB2,
CCNT2, PRIMA1, MAML1, BCL10, TGFBR3, LYNX1, CXCR1, ELK1, PAX8, XPO1, GLI1, SIN3A, EGR3, CD44, A2M, BGLAP, ZFPM2, RPL29, VEGFC, WNT5B, CCNG1, CALB2, MYCT1, FLNB, PRNP,
MIR196A1, RREB1, GDF9, ZNF202, RBM38, PTBP3, NR0B1, SOX4, MMP1, ACKR1, CD14, TOP1, GADD45G, PLAAT4, CHFR, ALOX15, SDC1, TTC7A, MEF2D, TUBB2B, SIRT2, SH2B3, NEUROD1, IGF2, CAMK4,
NKX2-2, PICALM, IL10, ETV6, KRT18, CBL, SP1, SIM2, GSN, ENTPD1, EXT2, SLC44A1, FGF10, KLRD1, HSD17B12, MIR31, C1QC, RARG, MARK4, IHH, SLC3A2, P2RY4, AKR1B1, ALK, KAZN,
TP53, KLF10, NR1H3, NFYA, CD4, YY1, SPRR1B, IGF2R, CCL24, GMNN, VDR, PFKFB3, HLA-DRA, SOX8, NELFB, DMRT1, RHOU, CEBPD, TNFSF12, CD40LG, MAPK7, FBXO7, PIK3R3, S100A14, PTPRC,
MIR32, AK2, LPIN2, KLRB1, CAMKK2, ABCA12, CYP27A1, CSNK2A1, CD72, AGR2, GDF2, MIR10B, MUC1, CEACAM6, AMACR, BAG3, MACC1, ITGB5, MIR424, UBE2C, HOXC9, SSTR2, APC, DSG3, IL20,
ERG, SUMO2, FCGR3A, GZMB, GLI3, WFIKKN1, CBY1, DPY30, GLI2, MIR29B2, LTF, IFIT1, NKX6-1, MIR335, NEU2, DNASE1L2, WTAP, CD70, CD8A, KMT5B, DUSP6, TFAP2A, BRD3, XRCC5, PAX5,
TRIM29, CD38, PDILT, BTRC, GATA6, TNFRSF6B, CACUL1, ZFX, RPS6KA3, CLCA4, TLE1, PAEP, FNIP1, FZD9, XYLT1, POU4F1, MYC, FAS, CSF1, IL15, CLCA1, MIR138-1, MSH2, CTBP1, CDK2,
HOXA1, TRIM22, RLN1, PSTPIP2, SOCS3, FANCC, USP9X, IKBKB, ADAM28, KRT14, LPAR5, CXXC1, SMPD1, DEFB103A, SYAP1, LGALS3, BPI, LILRB2, MFHAS1, HSPE1, TRAF4, CILK1, APOA4, MUC13, BMI1,
SAMSN1, BTG1, IL5, PTH, AMBN, NR4A1, NR2C2AP, PAK4, PLSCR1, NTF4, MTDH, ZBTB32, CCL20, FRAT1, ZMYND11, SUMO1, DRD4, VEGFA, ANPEP, MIR369, LEFTY1, CLDN7, MMP13, CKAP4, ANXA8,
GH1, FTO, ITGA3, KPRP, MIR145, KLRK1, PLAGL1, TNF, NEUROG1, DPPA3, ATF3, PRKCE, ITGB4, HRH1, INHBA, MUC20, KLF15, MECOM, ACP5, ARHGAP4, GAP43, MYADM, GJB1, MIR96, SOD3,
HAND2, VCAM1, CD83, FLI1, SHOX2, TYRP1, PROX1, EBF1, LNPEP, BHLHE40, TNFSF13, EFNB2, NEUROG3, EID2B, INS, ZFAND5, SENP5, RUNX3, IL31, CASP7, CDC25A, DLX3, TAGLN, SOX9, MYO5B,
FOXJ1, ITGA2, RLN2, PTGS2, TSG101, IGF1R, KDM5A, FNDC5, F2R, ERVW-1, FEZF2, WNT11, TGFB2, NOTCH1, MYO5C, CHRNA7, COMT, SET, MGMT, URGCP, RBFOX2, NUMA1, CCDC80, ICOSLG, CNTF,
CCNA2, CHI3L1, NFIX, CD99, RAPGEF3, LCP2, PALLD, BST1, HSF4, LPL, RETN, ATP7B, ESM1, LY96, IGFBP3, MIR320A, NOTCH4, BOC, PTCH1, RYR3, SMAD4, ADA, NFATC3, PADI2, CEBPB,
CUL7, TOM1L1, MYF6, MIR27A, LGALS7, CAMK2D, KDM7A, MC5R, IGF1, CDKL5, ZFAT, TNP1, NEWENTRY, ZEB2, SPRY2, LIN28B, ISL1, SMN2, CER1, FLCN, KHDRBS1, EPS8, AURKB, GLYAT, BHLHA15,
KRT10, SHC1, TBX5, STAT3, KMT5C, ARNT2, SART3, PTN, HMGXB4, CCND3, IBSP, FGFR3, HAX1, PIGA, FLT3LG, TARDBP, SOD2, SPHK1, TJP1, LEP, LTA, SERPINA1, RALA, HIPK2, LIMK1,
CIAPIN1, ADM, KDR, CHD4, MIR21, SLC2A5, GCG, DEGS2, GCSAM, LMO7, ARL6IP5, KRT19, MIR338, RBM14, CERK, VTN, PKN1, MIR451A, ACTL6A, HOXA9, NF1, PGF, TTC3, CIDEC, FCGBP,
GAB2, TNP2, PIK3R6, GFI1B, ABCC1, MMP14, IFNAR2, TCF21, PRDX6, EGR1, TMSB4X, KLK7, ATP2B1, H3-4, PBK, DIO3, PRXL2A, ADAMTS5, MAFB, IL24, ANXA11, RACGAP1, TBX19, SERPINF1, SIRT1,
LILRA2, SRPK3, HAVCR2, FOXA2, SRF, CEBPA, ASNS, PHB2, RAC3, IGHG1, ACTG2, KRT8, ZBTB17, MLST8, MIR142, HRH4, PROC, CD34, NGB, TBL1XR1, BACH2, PXN, PIR, SRPX2, CDK9,
MIR574, PADI3, POSTN, LAIR1, ACTB, HES1, MUC16, HACD3, MDK, NCF2, TET2, NEU1, DNASE2B, CSF3, CYP19A1, MYB, IGHE, TNFSF14, LAMA3, TSC1, APP, CRYAB, CDH11, HOXA7, CD276,
UXT, THEMIS2, ZNF219, THPO, PKD2, SYK, GAB1, MT2A, TP63, PECAM1, MAP3K12, CENPF, CASP14, RAMP1, HBB, MKNK1, BCOR, MSC, ADAM10, MAP1S, HNRNPLL, ALOX12B, JUND, FXN, SFRP2,
HDC, ZBTB7A, IL36R, PDE3A, MIR155, CD209, CCN3, CUL5, PTGS1, EPB41, CTNNBIP1, HBP1, DAG1, ZBTB16, ROCK1, SCX, SULT2A1, SKI, FGF23, WDR77, MIR128-1, SI, SFN, PRKG1, NTRK2,
ATF6, DNAJC2, PTPN1, ARHGAP21, JARID2, HEXIM1, SIAH1, PNPT1, MDH1, CALM1, CREM, SOX11, DOCK4, SSH1, SOAT2, ST3GAL5, ANO1, SPINT2, HPSE, SP7, MYO18B, DLK1, MIR7-3, GLS2, FASLG,
YBX1, THRB, MECP2, CDKN1C, OFD1, NDN, EP300, ATM, VNN2, MED1, ALDOA, POU2F1, KLF3, AXL, TNFSF10, RELA, TRPC3, LRFN5, ANKHD1, FOXL2, HSPA5, IBTK, TGFB1I1, DPYSL2, QRFP,
EPC1, GNAQ, ACSL5, EN2, JAK3, MMP9, C3, NTF3, NFIA, CCN5, CRELD2, LAMA5, TRPV1, MAFA, FST, CXCL5, ADAM8, SERPINB5, RB1CC1, IRS1, OS9, ARF6, DCN, TWIST2, CTNNB1,
THBS1, LRRC8C, EWSR1, FLG, REST, NCR2, NOG, PCGF2, ABCC8, KEAP1, BCL2, RAD51B, WNT9B, ITGA7, HCRTR1, DAPK2, PRKAA1, EIF4G2, HOXB9, GPC3, MAP2K6, ID1, NOTCH2, LOXL3, TP73,
KRTAP5-2, PRDX3, HMGB2, SS18, MMP3, BIN1, AMELX, IL18, MIR105-1, ZC3H12A, EN1, TNFRSF12A, CGA, HSPA4, TMPO, MIR122, MIR499A, IRAK1, SLC8A1, PARG, LOXL1, E2F1, DRG2, AR, TYROBP,
HAL, PRDM14, KISS1, FZR1, SUMO3, CASP6, MSTN, PIP5K1C, CACYBP, TGM1, CEBPG, PLA2G3, FOXO3, GNAL, SFRP5, CDKN1A, SELP, SMAD9, NET1, BMP2, RBP2, EGLN1, ETV3, TCF3, KIF11,
RAN, CNR2, IKBKG, TBX21, SPINK5, ABCC2, CREBBP, KCNJ11, ERVFRD-1, OLFM4, MAP4K1, ANXA7, GABARAP, FOXP3, MACROH2A1, SSTR5, BRD8, CLIC4, MIR140, HSD11B1, ALOXE3, UGCG, MIR28, PPARG, WIF1,
CBFA2T3, IL12RB1, HSF2, HSD3B1, PBX1, BECN1, MAL2, IVL, KRAS, TNKS, UNC119, SLC7A7, ITLN1, SERPINA6, MIR99B, IGFBP6, GTF2A1L, C2orf68, CCND1, DKK1, GATA1, BTLA, NEUROG2, KLF4, RECK,
FA2H, MIR106A, ATP6V0D2, NPPC, GNAO1, CEND1, FRG1, APBB2, MIR146A, KLF5, UBE2I, MBNL1, ABCA1, TRAF6, MEF2C, MN1, TFF1, CALCA, SPHKAP, MYCBPAP, FOXO1, INHA, DNM1L, F3, GDPD2,
SREBF1, TRAF2, F11R, HTRA1, PKIG, PLXNA2, WNT7A, MIR141, MIR100, VIM, ID3, NUP107, MIR199A2, CDH16, AMER1, S100A1, ESR1, AKT1, RPS19, FGF2, MYOG, ATP2B3, MSX2, ITGB7, OSM,
CD9, PPP2R5C, HDAC1, FREM2, CSF2, MIR150, ME2, TSPO, EIF3A, LHX5, MACROD1, STAU1, ITGB1, MEDAG, WNT4, TNC, RMDN3, JMJD1C, S100A8, LUM, CNN1, COL18A1, TLR1, CCL26, SNCA,
MIR211, KLC1, PLP1, VCP, NR5A1, AKR1B10, MIR16-1, EPB41L3, NXN, CALCR, NUP98, HDAC3, SOX2, CBX7, CTTN, RET, PPP1CA, CSF2RA, FRZB, BRCA2, ITM2A, NTS, PURB, NUDC, AMFR,
USP14, PELO, SLC2A2, PLK3, GPM6A, NUP88, HTRA2, NTRK1, MLXIPL, HSD17B7, SWAP70, ANXA2, ASCL1, RIPK4, TG, LMX1A, PLEKHO1, SERPINB2, SLC26A4, MIR146B, MIR106B, IL1A, TNFRSF21, MRAS, SMARCA2,
NCR1, ING4, LAMP3, BSG, GPNMB, SATB1, PLIN2, VSX2, GGCT, LAMP2, PRKDC, CBX1, CAV1, RARA, HNRNPAB, BTK, CTNNA1, EGF, ATP2B2, IRF8, COL1A2, HSP90B1, AGO2, LYL1, WNT10B,
ARRB1, FLNA, PLAUR, C1QBP, GOLPH3, SOD1, EPHB4, NUCLEOLIN, KSR1, CLDN2, ARID5A, MIR432, SBNO1, MXD4, CBFB, KMT2A, MAX, RFX3, STUB1, GDF15, PTGDS, CCAR1, MAOA, LRRK2, SRC,
WNT3A, CCNB1, RELN, KDM6B, TXNIP, BMP5, GDF3, NR3C2, EREG, MEN1, IL4, CD274, WASF1, CXCL14, SLIT2, NDUFA13, MKX, LIFR, GMPR2, MNT, RPGRIP1L, MYOD1, RHOD, MIRLET7A1, NT5E,
CXCL3, CCN2, LPAR1, CD109, YWHAB, SYP, IGFBP7, ABCA5, KRT20, ZFPM1, SEC23B, MTOR, RARRES1, NQO1, GDF6, FUT8, KHSRP, TGIF1, SVIL, ZNF536, MS4A1, IL12A, OCLN, PKM, ELP1,
IL13RA2, RAC1, MIR181B1, SPINK9, SLC8A2, TP53BP2, CD226, ANKH, EOMES, SLC9B2, NR1D1, LOX, HLA-DRB1, HEMGN, RBL2, BIRC5, GATA4, NELL1, ARX, ANXA6, ELF1, ENG, GCNT1, KIAA0319, SSBP2,
CDKN2C, THRAP3, GRHL1, SOX17, NR1H2, STIM1, NR4A3, SMPD2, DSG2, MIA, RHOA, HEPACAM, MIR126, ABHD5, PDZRN3, INSM1, PGR, RBPJ, ADAM12, DACH1, SERPINA9, PNPLA6, TP53INP2, MVK, RHOC,
FOXN1, SKIL, IL1R1, HBE1, DLX2, MAPK8, HSF1, HNF4A, PCNA, BRD4, MIR204, SLC2A3, TAL1, PBXIP1, AFP, WASF3, THAP11, MESP1, INSIG1, SLC9A1, PPARD, GATA3, KDM5B, ADIPOQ, UCN,
GAS7, FGF4, DSPP, SSX2, CXCR3, PHF1, NCF4, RSPO1, KCNH2, SMURF2, TBXA2R, SPMIP6, STX2, HNRNPC, PRTN3, GSTA1, BRCA1, AQP1, MIR300, STMN1, DDIT3, MIR26A1, TLR9, NCOR2, RIPK2,
MYCL, DNMT1, HOXC6, HDAC9, RRBP1, NPNT, CDC7, STMN2, MIR376C, VIP, H2AZ1, TGFA, IGFBP4, MIR495, ELN, HMGB1, SLC7A2, CSE1L, KITLG, RYR1, FOLR1, MAF, RGS6, STIL, CXCR5,
C1QA, CXCL12, F2, CTDSPL2, MIR124-1, ACER1, CTNND1, PCP4, NME2, RETSAT, CCL15, E2F6, RNASE3, ST8SIA3, TEK, CHMP3, CBX3, SMARCB1, CTCF, CDKN1B, MYOCD, HNRNPK, ZMAT3, HCLS1, TRIM32,
BAP1, MAPK14, DSC1, HINFP, KAT8, PLA2G2A, PHOX2B, RALBP1, CHAF1A, AKAP6, HSPB1, GJB2, TF, JAG1, F2RL1, DLX5, MCM3AP, MYH2, CLN8, SCD5, IPO13, MIR181A2, PAX4, NPM1, MME,
GLIPR1, UCP3, ID4, AHR, TLR7, MIR143, SCRG1, TPSAB1, FSHMD1A, PLXNA3, GCM1, SLC7A1, MLH1, FAM167A, HLA-A, NDC80, CMPK2, CEBPE, MIR93, ROBO1, B3GAT1, SOX5, MGAT5, LAPTM5, CKAP2L,
IL7, RAF1, ST14, RORA, OGG1, DGKG, TESC, PLXNA1, CASP8, TFRC, SLPI, DIAPH1, ADAMTS1, TFE3, TGFBR2, CTSV, ACVR1, MAPK12, TNFRSF11A, FMNL2, CAV3, KSR2, CALR, CIITA, ROR1,
DPYSL3, MEF2B, CCL25, IDH1, NNAT, RBM24, KIT, MUC6, EFEMP1, MAGED1, PRKACB, CCND2, TPPP, BNIP3L, VSX1, TNFSF15, CSTF3, AQP3, RGS2, PLAU, GJA1, PLA2G4C, CDK8, MAP4K4, XAB2,
ITGA1, HOXA10, PRMT1, MIR200A, CHEK1, LRRN3, NLGN4X, HDGF, LINC-ROR, ACAN, EPHA1, STARD7, ZFP36L1, CCNE1, CRYGD, PTAFR, JUP, IFIH1, BMPR2, MYOC, NDRG2, CD3E, MIR205, FOXC2, SMARCA4,
DTL, LCN2, TGFBR1, GATA2, CNOT9, ZNF521, MMP21, BRMS1, PAX2, ATAD2B, KLK3, NFATC1, NRXN1, TOX, APCS, DNMT3A, LEFTY2, MIR181A1, CYP4F3, MIR222, CALCRL, PIK3R5, S1PR1, CTLA4, KLK5,
HGF, TCL1A, ANKRD30A, GLIS1, EZR, MGP, HNF1B, C19orf33, RIPK1, SLC23A2, PYY, CXCL8, BCR, PDP1, XIAP, RUNX2, SPON1, KRT31, CLIC1, CD36, HELZ2, EPHB2, WDR1, FCGR2B, RNASE2,
FUT4, PDIA3, FGFR1, FEZ1, NEDD9, PRUNE2, SFRP1, CTSE, KAT2B, PAX3, SEMA3A, EEF1A1, PRDX1, TAF4, TAF3, SPRY4, CYSLTR1, ICAM1, SYNPO2, BASP1, IL23R, BDKRB2, CCDC26, ABCB1, MDM2,
KRT13, DMP1, PID1, CD1A, KRT16, PPHLN1, SERPINE1, IRF4, MYO10, CDA, MIR127, POU5F1, S100A6, RGS5, ADH5, DLL1, SLC34A2, TNFRSF13C, MAP3K5, ATR, CA9, TLR8, PLEKHM3, ITGAX, PPP1CB,
TFPI2, BCAR1, NR0B2, CCL23, CD47, CD82, PTGFR, ADAM17, DHX58, MEP1A, SLC25A25, SYMPK, ATG4D, ZNF396, TSPY1, VIPR1, CHEK2, PRKCA, HAS1, CDH13, RNASE7, PTPRA, UBL7, COMP, MYD88,
PLA2G6, BCL6, MKI67, CEACAM1, KRT34, IQGAP1, FASN, DKK2, ZNF750, RBL1, GFI1, MIR218-1, SMAD2, STAT5B, SMOC1, SQSTM1, SIPA1, TRPM1, OLIG1, ITGAL, KLF11, SKP2, MORC2, RORC, CDX1,
TXN, BTG2, IRF2BP2, TAB1, KLF6, PIM1, APOE, USF2, OTX2, FPR1, TNFRSF8, HSP90AB1, ARHGEF25, ABCC4, MNAT1, BRAF, TNFSF13B, LBR, CYP27B1, ITGAM, PA2G4, ST8SIA1, DUSP5, MIR548D2, PRKCD,
PTK2, CTSL, SGK1, CBX5, ITCH, UHRF1, S100A9, RXRA, MYCN, NFKBIA, PSEN1, MAPK3, S100G, BIRC2, CHST6, EPO, SCEL, MAPK9, DSC2, PTTG1, G6PC3, PTGER3, NR1I2, POU2F2, PPP3CB,
ANXA10, ASXL1, CDT1, SH2B1, LIMS1, ERBB4, LIF, SMAD5, DCLRE1C, PTPN6, MAP3K3, SPARCL1, CAMKK1, TBX3, SLC12A2, SESN3, STEAP4, FGFR2, AGTR2, IFT88, PRKCB, MIR18B, NCOA6, CYBB, PLCB1,
ACE, PDZD2, HNRNPA1, CTSK, ZAP70, HOXD13, ZHX2, SLC8A3, CDH1, CAMP, GREM2, IL6, FMR1, SLAIN1, PTEN, ATF5, PDGFB, TRIM33, WT1, MIR181D, TNFRSF1B, THY1, DLG1, BMP15, BIRC6,
SMN1, CIP2A, HSPA9, CDX2, DYRK1A, P2RY6, MAL, LRP5, NGFR, SHH, CAPRIN2, LPAR4, RIGI, IL9, HOXA6, CRIP2, PITX3, MAPK11, SPARC, DANCR, PAX6, IL4R, TFF3, EEF1A2, S100A2,
PEBP4, HNRNPA2B1, NRG3, SLC2A1, SEMA6B, KCNJ2, BMP6, WWOX, CXCL10, IL2, MIR132, DEFA1, TNFSF9, TGFB3, COL4A1, CAMK2G, GJB6, NOTCH3, ITGB3, ILK, CHUK, SMPD3, SPTAN1, MEF2A, SIRT3,
GLUL, ITK, PHB1, ERBB3, SBDS, EDN1, PPP1R1B, CSF3R, RPL13A, LAMP1, NDRG1, SPRY1, GDF7, AOC3, JUNB, DAB2, EMP1, MLLT3, WFIKKN2, ADD1, CADM3, AICDA, FLT4, GSK3B, LHX2,
ADHFE1, GNAS, PML, AKT2, RAP1GAP, EFNB1, DMPK, ADORA1, IFI16, DDR1, MIR223, APEX1, CCNT1, APOA1, RASA1, RAP1A, B9D2, GRIN1, PCDH1, IER3, MIR1290, ITGA4, NEU4, NFYC, ANXA5,
KLRC1, LAMC2, TAC1, NOB1, MITF, CD207, MIR373, ZBTB18, S100A7, WSB2, PITX1, IDH2, ANKRD2, WDR5, SP3, QSOX1, DFFB, ITGAV, MID1, MYF5, PREX1, ZNF143, NRP1, WRN, IFNB1,
PROM1, SLAMF1, SLC20A1, ETS1, CLDN1, ADAM9, HNF1A, IL32, CALML3, GSTP1, DOK2, EP400, SLC40A1, JAK2, ZNF675, HOXC8, TRPV5, ZNF148, ASPN, TYK2, LEPR, SUZ12, CCL2, IL3RA, MIR214,
PLCG1, CLMP, FLT3, MS4A8, PRKCZ, TAFAZZIN, UBE4A, IL23A, MIR200B, MUC5AC, TNFRSF11B, BDNF, DSG1, GIT1, FLT1, CD19, STAT2, POLR3G, DAZL, ANGPTL4, GALNT7, SRGAP1, SOX1, MIR22, MIR15B,
MIR9-1, NCR3LG1, ZNF268, EIF6, MCL1, MMP2, TRPC4, GRHL2, IFRD1, TGFB1, PHF19, MIR24-1, JMJD6, BTC, GDF5, NOX4, MIR302A, PHOX2A, MIR199A1, AGO1, ATP2C1, TLR2, TFDP2, TINCR, RB1,
LDHA, ABCG2, MIR503, METRN, MC1R, NR5A2, CCN4, CASP2, VILL, L3MBTL1, SMO, HMOX1, TRPC1, DES, ACTN1, WWTR1, CDC73, MIR584, ASAH1, LYPD3, MCHR2, RARB, FYN, EFNA1, PIK3CG,
FFAR2, DUX4L1, ADRM1, MUC2, NFAT5, RUVBL2, GFAP, SPRED2, HLX, NR2F2, TRIM16, BMP7, ADAM22, RBM4, S100A4, IFIT3, NEDD8, ATRAID, RPL11, TSHR, TPBG, RAC2, SLC19A2, PDLIM7, ANGPT1,
TIMP3, FIZ1, MIF, F2RL2, GSTO1, ESR2, HOXC11, TNFRSF1A, HSD11B2, HES6, BMPER, ROCK2, NBAT1, TRIP6, LILRB1, AGER, KRT7, CHI3L2, IDO1, FABP4, MRTFB, MIR764, MIR363, MAP3K8, DEFB4A,
NSD2, GUSB, P2RX7, BCL2L1, TSC2, CD79A, GJD3, BPIFA1, SELENBP1, ENO2, CXCR4, IL27, TRPA1, HSD17B1, HRAS, ITM2B, NKX2-1, SOX6, RAB27B, BMP4, LAT, ATP5IF1, DDX54, DIXDC1, NOD2,
DRAM1, RPS6KB1, TMEM18, PRKCQ, NFATC4, NLRP7, RAB1A, LYPD5, LHCGR, MIR885, ZNF266, FGF1, TWIST1, DMTF1, MEIS1, HOXB5, EDA2R, TRRAP, KLF9, MIR34A, GPBAR1, MIR371A, TCF7, TRIM24, TGM3,
ITGA2B, GADD45B, MYO5A, GPI, GSTM1, CIDEA, IL17A, SATB2, CARM1, SNAI2, NEDD4, NAPSA, JAGN1, IL27RA, FXYD3, DPYD, ABCC5, EIF4E, RUNX1, PRKN, NCOA3, CDC42, CYP21A2, PTPN2, MIR200C,
CD1D, MAPK13, ITGA9, REN, CD5, DAXX, ADORA2B, GBP1, H4C16, CAT, ALDH1A1, TRPV4, DDX4, PTPRQ, NGF, LGALS1, STAT1, WASF2, SNAI1
